MRPS21
Homo sapiens, Harmonizome dataset Pathway Commons Protein-Protein Interactions

mitochondrial ribosomal protein S21. Mammalian mitochondrial ribosomal proteins are encoded by nuclear genes and help in protein synthesis within the mitochondrion. Mitochondrial ribosomes (mitoribosomes) consist of a small 28S subunit and a large 39S subunit. They have an estimated 75% protein to rRNA composition compared to prokaryotic ribosomes, where this ratio is reversed. Another difference between mammalian mitoribosomes and prokaryotic ribosomes is that the latter contain a 5S rRNA. Among different species, the proteins comprising the mitoribosome differ greatly in sequence, and sometimes in biochemical properties, which prevents easy recognition by sequence homology. This gene encodes a 28S subunit protein that belongs to the ribosomal protein S21P family. Pseudogenes corresponding to this gene are found on chromosomes 1p, 1q, 9p, 10p, 10q, 16q, and 17q. Available sequence data analyses identified splice variants that differ in the 5' UTR; both transcripts encode the same protein. [provided by RefSeq, Jul 2008] (NCBI Entrez Gene Database, 54460)

Link: http://www.ncbi.nlm.nih.gov/gene/54460
Set type: interacting protein
Association: protein-protein associations from low-throughput or high-throughput protein-protein interaction data
Measurement: association by data aggregation

Genes (505):
AARS2, AASDHPPT, AASS, ABCB7, ACAD11, ACAD9, ACADVL, ACOT9, ACTB, ACTN1, ACTN3, ACTR3, AFG3L2, AGK, AHCYL1, AHCYL2, AIFM1, AKAP11, AKAP9, ALDH18A1, ALDH1B1, ALDH1L2, ALDH2, ALKBH2, AMOT,
ANAPC5, ANKFY1, ANKRD17, AP2A1, AP2M1, ARPC2, ASB2, ATAD3A, ATAD3B, ATG2A, ATG7, ATP5F1A, ATP5F1B, ATP5F1C, ATP5MG, ATP5PB, ATP5PD, BICD1, BMS1, BRD8, C11orf58, C1QBP, CA2, CAND1, CCAR1,
CCDC106, CDC16, CDC5L, CETN2, CGN, CHCHD1, CHEK1, CHM, CLASP2, CLCF1, CLPX, CNN1, CNN3, COPB2, COPG2, COQ8A, COX4I1, CPNE3, CPSF6, CPT1A, CPT2, CSNK2A1, CSNK2B, CTNNB1, CTTN,
CUL3, CWC15, CWC27, DAP3, DBT, DDX24, DDX28, DDX39A, DDX3X, DDX41, DDX50, DEPDC7, DHX30, DIMT1, DLD, DLGAP4, DMWD, DNAJA3, DNAJC9, DNTTIP1, ECH1, ECI1, EDC4, EEF1A2, EPB41L3,
EPB41L5, ERAL1, ERLIN2, ESR1, ESR2, ETFA, FAM120A, FARS2, FARSB, FASTKD1, FASTKD2, FECH, FIP1L1, FLAD1, FLG, FLNB, FLNC, FMR1, FTO, FTSJ3, GADD45GIP1, GFAP, GFM1, GFM2, GIGYF1,
GLDC, GLUD1, GNB3, GNL2, GNL3, GNPAT, GOLGA3, GOLGA4, GPATCH4, GPHN, GPN3, GRPEL1, GRSF1, GSN, GSPT1, GTF3C1, GTF3C4, GTF3C5, GTPBP10, GTPBP4, GYS1, H1-2, HADHA, HARS2, HCFC1,
HCFC2, HDHD5, HEATR4, HERC2, HK1, HNF4A, HNRNPDL, HNRNPR, HOXB9, HOXC9, HP1BP3, HR, HSD17B10, HSPA1B, HSPA6, HSPA8, HSPA9, HSPD1, HTATSF1, IGF2BP2, IMMT, ISCA1, KARS1, KATNAL2, KHDRBS1,
KPNA3, KRI1, KRR1, LAD1, LAMTOR2, LARP1, LARP7, LAS1L, LETM1, LONP1, LRPPRC, LRRC1, LRRC47, LRRC59, LYAR, MALSU1, MCAT, MCCC2, MCU, ME2, MED1, MED12, MED13, MED14, MED16,
MED17, MED23, MED24, MED27, MED4, MEPCE, METTL17, MICU1, MIDEAS, MMAB, MMUT, MOV10, MRM1, MRM3, MRPL1, MRPL10, MRPL11, MRPL12, MRPL13, MRPL14, MRPL15, MRPL16, MRPL17, MRPL18, MRPL19,
MRPL2, MRPL20, MRPL21, MRPL22, MRPL23, MRPL24, MRPL27, MRPL28, MRPL3, MRPL32, MRPL37, MRPL39, MRPL4, MRPL40, MRPL41, MRPL43, MRPL44, MRPL45, MRPL46, MRPL47, MRPL48, MRPL49, MRPL50, MRPL51, MRPL53,
MRPL54, MRPL55, MRPL58, MRPL9, MRPS10, MRPS11, MRPS14, MRPS15, MRPS16, MRPS17, MRPS18A, MRPS18B, MRPS2, MRPS22, MRPS23, MRPS24, MRPS25, MRPS26, MRPS27, MRPS28, MRPS30, MRPS31, MRPS34, MRPS35, MRPS5,
MRPS6, MRPS7, MRPS9, MRRF, MTA2, MTG1, MTIF2, MTPAP, MTRES1, MYBBP1A, MYL12A, MYL6, MYLK2, MYO1C, MYO3B, NAT10, NBPF8, NCBP1, NCOA3, NDUFA13, NDUFA9, NDUFAF3, NDUFS1, NDUFS2, NDUFS3,
NDUFS8, NDUFV1, NGRN, NIPSNAP1, NME4, NOA1, NOP56, NRDC, NRIP1, NSUN4, NUP188, NUP205, NUP93, OAT, OXA1L, PABPC1L, PABPC3, PABPC5, PARK7, PARP1, PARS2, PBRM1, PCCB, PDCD2L, PDK3,
PELP1, PES1, PEX5, PGAM5, PHB1, PHB2, PIK3R4, PIN1, PKP3, PLRG1, PLS3, PMPCA, PMPCB, PNPT1, POLDIP2, POLR2G, POLRMT, PPM1G, PPP2R2C, PPP2R2D, PRDX3, PRDX4, PRDX5, PREPL, PRKDC,
PRKRA, PRORP, PROSER2, PRPF31, PRPH, PRRC2C, PSMD1, PSME3IP1, PTCD1, PTCD3, PUS1, PUSL1, PYCR2, RACK1, RAD50, RAD54L2, RALY, RANBP9, RANGAP1, RARS2, RBFA, RBM10, RBM14, RBM25, RBM43,
RBM47, RBMXL2, RCC1L, RIOX1, RMDN3, RNF138, RNF2, RNH1, RPF2, RPL13AP3, RPL17, RPL18A, RPL23, RPL23A, RPL29, RPL32, RPL36, RPL36AL, RPL3L, RPL7, RPL7A, RPLP0, RPS11, RPS13, RPS16,
RPS18, RPS21, RPS24, RPS25, RPS26, RPS27L, RPS3, RPS4X, RPS4Y1, RPS6, RPS7, RPS9, RPUSD3, RPUSD4, RRBP1, RRP12, RTCB, SARS2, SART1, SCN1A, SCRIB, SDE2, SDHA, SERBP1, SF3A1,
SF3B3, SFXN1, SHMT2, SIN3A, SIPA1L2, SLC25A1, SLC25A10, SLC25A11, SLC25A12, SLC25A13, SLC25A18, SLC25A3, SLC25A4, SLC25A5, SLC25A6, SLC5A3, SLC7A6, SLIRP, SLX1B, SLX4, SMARCA5, SMARCC2, SMC1A, SMN2, SMTN,
SND1, SPRR1B, SRRM2, SRSF2, SRSF5, SSBP1, SSR1, STOML2, SUCLA2, SUCLG1, SUCLG2, SUPV3L1, SYNGAP1, TAF15, TARS2, TBC1D4, TBL2, TCOF1, TEFM, TEX10, TFAM, TFB1M, THNSL1, THOC6, TIMM21,
TK1, TMLHE, TOGARAM1, TOP1, TRIM24, TRMT10C, TRUB2, TTLL12, TUBGCP3, TUFM, TWNK, UBA5, UBC, UBE2O, UBR5, UQCRC1, UQCRC2, UQCRFS1, USP42, USP44, VARS2, VDAC1, VDAC3, VIM, WDR18,
WDR62, YARS2, YME1L1, YTHDC2, ZNF282
